Organism: Drosophila melanogaster
Source: Alliance of Genome Resources disease annotations
Evidence codes: IEA electronic annotation

Associated genes (27):
- Ras85D (Ras oncogene at 85D): implicated via orthology, IEA based on KRAS (Hsa)
- CAH7 (Carbonic anhydrase 7): marker via orthology, IEA based on CA12 (Hsa), CA9 (Hsa)
- GstT3 (Glutathione S transferase T3): implicated via orthology, IEA based on GSTT1 (Hsa)
- GstT4 (Glutathione S transferase T4): implicated via orthology, IEA based on GSTT1 (Hsa)
- ast (asteroid): implicated via orthology, IEA based on ASTE1 (Hsa)
- Smox (Smad on X): implicated via orthology, IEA based on SMAD2 (Hsa), SMAD3 (Hsa)
- spel1 (spellchecker1): implicated via orthology, IEA based on MSH2 (Hsa); IEA based on MSH2 (Hsa), MSH2 (Sce), Msh2 (Mmu)
- GstT2 (Glutathione S transferase T2): implicated via orthology, IEA based on GSTT1 (Hsa)
- GstT1 (Glutathione S transferase T1): implicated via orthology, IEA based on GSTT1 (Hsa)
- Msh6 (Msh6): implicated via orthology, IEA based on MSH6 (Hsa), msh-6 (Cel)
- CAH6 (Carbonic anhydrase 6): marker via orthology, IEA based on CA12 (Hsa)
- CAH9 (Carbonic anhydrase 9): marker via orthology, IEA based on CA12 (Hsa), CA9 (Hsa)
- CG4462 (uncharacterized protein): implicated via orthology, IEA based on SLC22A9 (Hsa)
- E2f2 (E2F transcription factor 2): implicated via orthology, IEA based on E2F4 (Hsa)
- RNaseX25 (Ribonuclease X25): implicated via orthology, IEA based on RNASET2 (Hsa)
- Pms2 (Pms2): implicated via orthology, IEA based on PMS2 (Hsa)
- da (daughterless): implicated via orthology, IEA based on TCF4 (Hsa)
- CAH16 (Carbonic anhydrase 16): marker via orthology, IEA based on CA12 (Hsa)
- CAH1 (Carbonic anhydrase 1): marker via orthology, IEA based on CA2 (Hsa)
- CAH5 (Carbonic anhydrase 5): marker via orthology, IEA based on CA12 (Hsa)
- babo (baboon): implicated via orthology, IEA based on TGFBR1 (Hsa)
- Med (Medea): implicated via orthology, IEA based on SMAD4 (Hsa)
- mre11 (meiotic recombination 11): implicated via orthology, IEA based on MRE11 (Hsa)
- TAF1B (TATA box-binding protein-associated factor RNA polymerase I subunit B): implicated via orthology, IEA based on TAF1B (Hsa)
- put (punt): implicated via orthology, IEA based on ACVR2A (Hsa)
- CAH4 (Carbonic anhydrase 4): marker via orthology, IEA based on CA12 (Hsa)
- Mlh1 (Mlh1): implicated via orthology, IEA based on MLH1 (Hsa), MLH1 (Sce), Mlh1 (Mmu)

Disease: Lynch syndrome
A syndrome that is characterized by an increased risk for colon cancer and cancers of the endometrium, ovary, stomach, small intestine, hepatobiliary tract, urinary tract, brain, and skin and has material basis in mutation of mismatch repair genes that increases the risk of many types of cancers.
Identifier: DOID:3883
Synonyms: APC-mutation negative familial colorectal cancer; familial nonpolyposis colon cancer; hereditary defective mismatch repair syndrome; hereditary non-polyposis colon cancer; hereditary nonpolyposis colon cancer; Hereditary non-polyposis colon cancer syndrome
Parent terms: is a autosomal dominant disease; is a Hereditary Neoplastic Syndromes; is a Colorectal Neoplasms; is a DNA Repair-Deficiency Disorders
Child terms with annotated genes: hereditary nonpolyposis colorectal cancer type 8 (1); Lynch syndrome 1 (1); hereditary nonpolyposis colorectal cancer type 5 (1); hereditary nonpolyposis colorectal cancer type 2 (2); hereditary nonpolyposis colorectal cancer type 4 (1)
